Organism: Danio rerio
Source: Alliance of Genome Resources disease annotations
Evidence codes: IEA electronic annotation

Associated genes (1):
- cd79a (CD79a molecule, immunoglobulin-associated alpha): implicated via orthology, IEA based on CD79A (Hsa)

Disease: agammaglobulinemia 3
An agammaglobulinemia that has material basis in homozygous mutation in the CD79A gene on chromosome 19q13.2.
Identifier: DOID:0081137
Synonyms: Agammaglobulinemia 3, Autosomal Recessive; AGAMMAGLOBULINEMIA, AUTOSOMAL RECESSIVE, DUE TO CD79A DEFECT; AGM3; CD79A-RELATED CONDITION
Parent terms: is a autosomal recessive disease; is a agammaglobulinemia
